PMC4450512-elife07186s002.xlsx-1hrComparison-1 Hr PDGF Up
Homo sapiens, Enrichr library Rummagene signatures

Study: PMC4450512
Set type: gene sets mined from supplementary tables of open-access papers
Resource: https://rummagene.com/

Labelled up (19):
ABCD1, ARMCX4, BCORL1, CHST7, EBP, GDI1, HCFC1, IDH3G, KCNJ2, KDM5C, KLF8, MAGEE1, MED12, OGT, PLXNA3, TRAK1, TSPYL2, USP11, ZDHHC9
